# clathrin-coated vesicle (GO:0030136)

Organism: Danio rerio
Source: FishEnrichr library GO Cellular Component 2018
Set type: genes annotated to a Gene Ontology cellular component

Genes (19):
cltca cltcb cltcl1 clvs2 dennd1a emc3 fcho1 fcho2 hip1 hip1rb igf2r inpp5f ocrl rab8a rab8b sgip1a sgip1b si:ch1073-392o20 spg21
